Organism: Homo sapiens
Source: miEAA, miRPathDB GO Biological process mature

microRNAs (4):
- hsa-miR-7844-5p
- hsa-miR-6782-3p
- hsa-miR-3681-5p
- hsa-miR-6849-5p

microRNA set: UDP-N-acetylglucosamine biosynthetic process
